Organism: Homo sapiens
Source: Rat Genome Database disease ontology annotations
Evidence codes: EXP inferred from experiment; ISO sequence orthology

Genes annotated directly (12):
- ACHE (acetylcholinesterase (Yt blood group)): EXP from CTD PMID:14657522
- ATP7A (ATPase copper transporting alpha): EXP from CTD PMID:25456742
- LOX (lysyl oxidase): EXP from CTD PMID:20045017
- LOXL1 (lysyl oxidase like 1): EXP from CTD PMID:20045017
- MT1X (metallothionein 1X): ISO from CTD PMID:12514265
- OGG1 (8-oxoguanine DNA glycosylase): EXP from CTD PMID:24075420
- PRSS8 (serine protease 8): EXP from CTD PMID:24722141
- ROCK1 (Rho associated coiled-coil containing protein kinase 1): EXP from CTD PMID:18956198
- ROCK2 (Rho associated coiled-coil containing protein kinase 2): EXP from CTD PMID:18956198
- SLC39A4 (solute carrier family 39 member 4): EXP from CTD PMID:17483098
- SPINT2 (serine peptidase inhibitor, Kunitz type 2): EXP from CTD PMID:24722141
- YES1 (YES proto-oncogene 1, Src family tyrosine kinase): EXP from CTD PMID:24478334

Further genes annotated to more specific terms (59):
ACE, ACE2, ADAM10, ADH4, ADORA1, AGT, AGTR1, AGTR2, AHR, AHRR, ANK3, ARNT, ASIP, ATM, ATP6AP2, BDNF, BMP2, CARTPT, CBS, CCN2, CREB1, CRHR1, CYP1A1, CYP2D6, CYP2E1,
DRD3, EGR1, FGF2, FOSB, GRIA1, GRIA2, IL6, LEP, MAOA, MAS1, MAT2A, MTHFR, MTR, MYOD1, NGF, NOS1, NOS3, NOTCH2, NR3C1, NR3C2, NRGN, NTRK2, PER1, PER2, PER3,
POMC, PON1, PPARA, REN, SIGMAR1, SLC6A4, TACR3, TNF, TPH2

Disease: Prenatal Injuries
Damages to the EMBRYO, MAMMALIAN or the FETUS before BIRTH. Damages can be caused by any factors including biological, chemical, or physical.
Identifier: DOID:9007023
Synonyms: Prenatal Injury
Parent terms: is a Pregnancy Complications
Child terms with annotated genes: Prenatal Exposure Delayed Effects (60)
